GO term: positive regulation of urothelial cell proliferation
Species: Rattus norvegicus
Database: Gene Ontology annotations
Description: Any process that activates or increases the rate or extent of urothelial cell proliferation.
Identifier: GO:0050677
Synonyms: up regulation of urothelial cell proliferation; up-regulation of urothelial cell proliferation; upregulation of urothelial cell proliferation
Parent terms: is a regulation of urothelial cell proliferation; is a positive regulation of epithelial cell proliferation
Regulates: positively regulates urothelial cell proliferation
Aspect: biological process
Evidence codes: IEA electronic annotation; ISO sequence orthology; ISS sequence or structural similarity

Genes annotated directly (1):
- Fgf10 (fibroblast growth factor 10): acts upstream of or within, ISO | involved in, ISS; IEA; ISO
